Organism: Mus musculus
Source: Mouse Genome Informatics, Mammalian Phenotype annotations of single-gene genotypes

Genes whose perturbation gives this phenotype (3):
- Cdc73 (cell division cycle 73, Paf1/RNA polymerase II complex component): Cdc73<Gt(RRE190)Byg>/Cdc73<Gt(RRE190)Byg> PMID:18212049
- Zfp830 (zinc finger protein 830): Zfp830<tm1Cota>/Zfp830<tm1Cota> PMID:15988037
- Smarcb1 (SWI/SNF related BAF chromatin remodeling complex subunit B1): Smarcb1<Gt(OST32815)Lex>/Smarcb1<Gt(OST32815)Lex> PMID:11313485

Phenotype: absent trophectoderm cell proliferation
failure of a trophectoderm cell population to undergo expansion by cell division
Identifier: MP:0012118
Synonyms: absent trophectodermal cell proliferation
Parent terms: is a abnormal trophectoderm cell proliferation
